mitotic recombination (GO:0006312)
Drosophila melanogaster, FlyEnrichr library GO Biological Process GeneRIF Predicted zscore

Set type: genes predicted for the term from their co-expression with genes already linked to it

Genes (58):
- Acf (ATP-dependent chromatin assembly factor large subunit)
- ADD1 (ADD domain-containing protein 1)
- asp (abnormal spindle)
- Bap170 (Brahma associated protein 170kD)
- bin3 (bicoid-interacting protein 3)
- Blm (Bloom syndrome helicase)
- Brca2 (BRCA2, DNA repair associated)
- Bub1 (Bub1 kinase)
- Capr (Caprin)
- Cenp-C (Centromeric protein-C)
- cmet (CENP-meta)
- cnk (connector enhancer of ksr)
- Dcr-1 (Dicer-1)
- del (deadlock)
- dom (domino)
- dx (deltex)
- E(bx) (Enhancer of bithorax)
- east (enhanced adult sensory threshold)
- elg1 (enhanced level of genomic instability 1)
- Girdin (girdin)
- hang (hangover)
- Hira (hira)
- hyd (hyperplastic discs)
- Klp10A (Kinesin-like protein at 10A)
- Marcal1 (Marcal1)
- mei-41 (meiotic 41)
- mld (molting defective)
- msk (moleskin)
- msl-1 (male-specific lethal 1)
- Mgtor (Megator)
- mu2 (mutator 2)
- mud (mushroom body defect)
- mus101 (mutagen-sensitive 101)
- nito (spenito)
- Nup153 (Nucleoporin 153kD)
- Nup154 (Nucleoporin 154kD)
- Nup358 (Nucleoporin 358kD)
- Nup98-96 (Nucleoporin 98-96kD)
- Pcl (Polycomblike)
- pds5 (precocious dissociation of sisters 5)
- PolD1 (DNA polymerase delta subunit 1)
- PolH (DNA polymerase eta)
- Polr2A (RNA polymerase II subunit A)
- Ranbp21 (Ranbp21)
- Rbf (Retinoblastoma-family protein)
- rig (rigor mortis)
- rin (rasputin)
- rno (rhinoceros)
- rod (rough deal)
- Sas-4 (Spindle assembly abnormal 4)
- Scm (Sex comb on midleg)
- snama (something that sticks like glue)
- Spc105R (Spc105-related)
- srl (spargel)
- Sym (Symplekin)
- Uba1 (Ubiquitin activating enzyme 1)
- woc (without children)
- yem (yemanuclein)
